# lateral line nerve

Organism: Danio rerio
Source: ZFIN single-gene phenotypes, by affected structure or process
Aspect: zebrafish anatomy

Cranial nerves that carry afferent and efferent fibers for the lateral line system.

Genes whose perturbation gives this phenotype (4):
- agrn (agrin): (axon decreased length) WT + MO1-agrn ZDB-PUB-061205-2
- cdh4 (cadherin 4, type 1, R-cadherin (retinal)): (decreased size) WT + MO1-cdh4 ZDB-PUB-070212-33
- exosc8 (exosome component 8): (myelin sheath absent) WT + MO1-exosc8 ZDB-PUB-140706-19
- olfm1a (olfactomedin 1a): (axon decreased length) WT + MO1-olfm1a ZDB-PUB-080801-19

Further genes annotated to more specific terms (32):
abhd12, actr10, adgrg1, adgrg6, aldh1a2, anos1a, cd59a, cdh6, cxcl12a, dync1h1, egr2b, eif2b3, erbb2, erbb3b, gle1, greb1l, kif1b, kif5aa, kifbp, lef1, med12, meox1, ndrg4, neurog1, nptx2a,
nrg1, rtn4a, rtn4r, sec63, sox10, sptan1, tcf15

Identifier: ZFA:0001479
Synonyms: lateral line nerves
Parent terms: is a nerve; part of lateral line system
Child terms with annotated genes: posterior lateral line nerve (32); anterior lateral line nerve (3); dorsal anterior lateral line nerve (2); ventral anterior lateral line nerve (2)
